leukopenia
Drosophila melanogaster, Alliance of Genome Resources disease annotations

A leukocyte disorder that is characterized by a decrease in the number of white blood cells (leukocytes) found in the blood, which places individuals at increased risk of infection.

Identifier: DOID:615
Synonyms: leucopenia; leukocytopenia; leukocytopenias; leukopenias
Parent terms: is a leukocyte disease
Child terms with annotated genes: reticular dysgenesis (1); agranulocytosis (73); lymphopenia (6)
Evidence codes: IEA electronic annotation

Associated genes (30):
- Cyp18a1 (Cytochrome P450 18a1): implicated via orthology, IEA based on CYP2C8 (Hsa)
- Cyp303a1 (Cytochrome P450 303a1): implicated via orthology, IEA based on CYP2C8 (Hsa)
- Cyp304a1 (Cytochrome P450 304a1): implicated via orthology, IEA based on CYP2C8 (Hsa)
- Cyp305a1 (Cytochrome P450 305a1): implicated via orthology, IEA based on CYP2C8 (Hsa)
- Cyp6a13 (Cytochrome P450 6a13): implicated via orthology, IEA based on CYP3A5 (Hsa)
- Cyp6a14 (Cytochrome P450 6a14): implicated via orthology, IEA based on CYP3A5 (Hsa)
- Cyp6a16 (Cytochrome P450 6a16): implicated via orthology, IEA based on CYP3A5 (Hsa)
- Cyp6a17 (Cytochrome P450 6a17): implicated via orthology, IEA based on CYP3A5 (Hsa)
- Cyp6a18 (Cytochrome P450 6a18): implicated via orthology, IEA based on CYP3A5 (Hsa)
- Cyp6a19 (Cytochrome P450 6a19): implicated via orthology, IEA based on CYP3A5 (Hsa)
- Cyp6a20 (Cytochrome P450 6a20): implicated via orthology, IEA based on CYP3A5 (Hsa)
- Cyp6a23 (Cytochrome P450 6a23): implicated via orthology, IEA based on CYP3A5 (Hsa)
- Cyp6a8 (Cytochrome P450 6a8): implicated via orthology, IEA based on CYP3A5 (Hsa)
- Cyp6a9 (Cytochrome P450 6a9): implicated via orthology, IEA based on CYP3A5 (Hsa)
- Cyp6d2 (Cytochrome P450 6d2): implicated via orthology, IEA based on CYP3A5 (Hsa)
- Cyp6d4 (Cytochrome P450 6d4): implicated via orthology, IEA based on CYP3A5 (Hsa)
- Cyp6g1 (Cytochrome P450 6g1): implicated via orthology, IEA based on CYP3A5 (Hsa)
- Cyp6g2 (Cytochrome P450 6g2): implicated via orthology, IEA based on CYP3A5 (Hsa)
- Cyp6v1 (Cytochrome P450 6v1): implicated via orthology, IEA based on CYP3A5 (Hsa)
- Cyp6w1 (Cytochrome P450 6w1): implicated via orthology, IEA based on CYP3A5 (Hsa)
- Cyp9b1 (Cytochrome P450 9b1): implicated via orthology, IEA based on CYP3A5 (Hsa)
- Cyp9b2 (Cytochrome P450 9b2): implicated via orthology, IEA based on CYP3A5 (Hsa)
- Cyp9c1 (Cytochrome P450 9c1): implicated via orthology, IEA based on CYP3A5 (Hsa)
- Cyp9f2 (Cytochrome P450 9f2): implicated via orthology, IEA based on CYP3A5 (Hsa)
- Cyp9f3 (Cytochrome P450 9f3): implicated via orthology, IEA based on CYP3A5 (Hsa)
- Cyp9h1 (Cytochrome P450 9h1): implicated via orthology, IEA based on CYP3A5 (Hsa)
- GstT1 (Glutathione S transferase T1): implicated via orthology, IEA based on GSTT1 (Hsa)
- GstT2 (Glutathione S transferase T2): implicated via orthology, IEA based on GSTT1 (Hsa)
- GstT3 (Glutathione S transferase T3): implicated via orthology, IEA based on GSTT1 (Hsa)
- GstT4 (Glutathione S transferase T4): implicated via orthology, IEA based on GSTT1 (Hsa)

Further genes annotated to more specific terms (49):
Ugt35C1, Mdr65, su(r), FoxP, Stat92E, CG8891, p53, CG10226, WASp, Ance-2, srp, Srp54k, G6P, Ostgamma, chif, GATAd, Oatp58Dc, Xpd, Ugt302K1, CG16790, Vps45, Sec61alpha, Ance-5, rb, CG4230,
Mdr49, Vav, Ance-4, Grp170, Vrp1, flr, Acer, Oatp58Da, Ance, zetaCOP, Oatp58Db, Ak2, MRP, SWIP, sens-2, jagn, Ance-3, PolD1, Ugt49B2, Ercc1, Oatp33Ea, Mdr50, Sod2, Srp68
